Isobutyryl-CoA Dehydrogenase Deficiency
Mus musculus, SMPDB, Enrichment Map gene sets

Identifier: SMP0000523
Note: members projected from human orthologs

Genes (28):
Abat Acaa2 Acad8 Acadm Acads Acadsb Acat1 Aldh2 Aldh6a1 Aox1 Auh Bcat1 Bckdha Bckdhb Dbt Dld Echs1 Hibadh Hibch Hmgcl Hmgcs2 Hsd17b10 Ivd Mccc1 Mccc2
Oxct1 Pcca Pccb
